# PUS1

Organism: Homo sapiens
Source: miEAA, miRTarBase mature

microRNAs (4):
hsa-let-7b-5p, hsa-miR-124-3p, hsa-miR-193b-3p, hsa-miR-98-5p
